Organism: Homo sapiens
Source: ScType database
Tissue: Lung

Expressed markers (26):
AGR2, AQP5, CEACAM1, DMBT1, DUSP4, FXYD3, GALNT5, GALNT6, GGH, GOLPH3, GP2, IL19, LIPF, LTF, LYNX1, MSLN, MUC16, MUC4, MUC5B, NOS2, PIGR, QSOX1, SCGB3A1, SEC23B, SPDEF,
TFF2

Cell type: Airway goblet cells, Lung
